Relations of Homo sapiens OTC in MSigDB transcription factor motif sets, through Pathway Commons

OTC has its expression controlled by DBP; GATA1; HNF4A; LEF1.